viable (part 22 of 28)
Candida albicans SC5314, Candida Genome Database phenotype annotations

The ability to grow under standard growth conditions. For S. cerevisiae, this means that visible colonies are formed from single cells on complete glucose medium (YPD) plates at 30 deg C under normal atmospheric conditions.

Identifier: APO:0000113
Parent terms: is a essentiality
Child terms with annotated genes: viable (caspofungin) (8); viable (L-lysine) (1); viable (fluconazole) (1); viable (adenine) (1)
Aspect: observable

Genes whose perturbation gives this phenotype, continued:
- CAALFM_C602300CA: null, haploid, large-scale survey, synthetic complete medium (SDC), 30 deg PMID:30377286; repressible, homozygous diploid, large-scale survey, under repressive conditions PMID:34764269
- HRQ2: null, heterozygous diploid, large-scale survey PMID:17604452; null, homozygous diploid, systematic mutation set PMID:14663094; null, haploid, large-scale survey, synthetic complete medium (SDC), 30 deg PMID:30377286
- CAALFM_C404650WA: null, heterozygous diploid, large-scale survey PMID:17604452
- CAALFM_C105160CA: null, haploid, large-scale survey, synthetic complete medium (SDC), 30 deg PMID:30377286; null, homozygous diploid, systematic mutation set PMID:20543849; null, heterozygous diploid, large-scale survey PMID:17604452
- CAALFM_C702290WA: null, haploid, large-scale survey, synthetic complete medium (SDC), 30 deg PMID:30377286
- MAL31: null, haploid, large-scale survey, synthetic complete medium (SDC), 30 deg PMID:30377286; null, heterozygous diploid, large-scale survey PMID:17604452
- RHO2: null, haploid, large-scale survey, synthetic complete medium (SDC), 30 deg PMID:30377286; repressible, homozygous diploid, large-scale survey, under repressive conditions PMID:34764269; null, homozygous diploid, classical genetics PMID:23796158
- SUI1: null, heterozygous diploid, large-scale survey PMID:17604452
- CAALFM_C109300CA: null, haploid, large-scale survey, synthetic complete medium (SDC), 30 deg PMID:30377286
- SMD3: null, heterozygous diploid, large-scale survey PMID:17604452
- CAALFM_C406160WA: null, heterozygous diploid, large-scale survey PMID:17604452
- CAALFM_C406680CA: null, haploid, large-scale survey, synthetic complete medium (SDC), 30 deg PMID:30377286
- CAALFM_C502980CA: null, haploid, large-scale survey, synthetic complete medium (SDC), 30 deg PMID:30377286
- CAALFM_CR02260CA: null, haploid, large-scale survey, synthetic complete medium (SDC), 30 deg PMID:30377286
- CAALFM_C502690WA (uncharacterized protein): null, haploid, large-scale survey, synthetic complete medium (SDC), 30 deg PMID:30377286; null, heterozygous diploid, large-scale survey PMID:17604452
- CAALFM_C100330CA: null, heterozygous diploid, large-scale survey PMID:17604452; null, haploid, large-scale survey, synthetic complete medium (SDC), 30 deg PMID:30377286
- NRI2: null, haploid, large-scale survey, synthetic complete medium (SDC), 30 deg PMID:30377286
- OCA6: null, haploid, large-scale survey, synthetic complete medium (SDC), 30 deg PMID:30377286; null, homozygous diploid, classical genetics PMID:18708562; null, homozygous diploid, systematic mutation set PMID:20543849
- CAALFM_C208170WA: null, haploid, large-scale survey, synthetic complete medium (SDC), 30 deg PMID:30377286
- GEM1: null, heterozygous diploid, large-scale survey PMID:17604452; repressible, homozygous diploid, large-scale survey, under repressive conditions PMID:34764269; null, homozygous diploid, classical genetics PMID:29326680
- CAALFM_C103600WA: null, homozygous diploid, systematic mutation set PMID:20543849; null, heterozygous diploid, large-scale survey PMID:17604452
- SEC10 (exocyst subunit): null, heterozygous diploid, large-scale survey PMID:17604452
- CAALFM_C600540WA: null, haploid, large-scale survey, synthetic complete medium (SDC), 30 deg PMID:30377286
- RFX1: null, haploid, large-scale survey, synthetic complete medium (SDC), 30 deg PMID:30377286; null, heterozygous diploid, large-scale survey PMID:17604452; null, homozygous diploid, classical genetics PMID:38183361
- CAALFM_C208840WA: null, heterozygous diploid, large-scale survey PMID:17604452
- CAALFM_CR09670CA: null, heterozygous diploid, large-scale survey PMID:17604452; null, haploid, large-scale survey, synthetic complete medium (SDC), 30 deg PMID:30377286
- CAALFM_C201070WA: null, heterozygous diploid, large-scale survey PMID:17604452
- CAALFM_C100760WA: null, haploid, large-scale survey, synthetic complete medium (SDC), 30 deg PMID:30377286
- SEO13: null, haploid, large-scale survey, synthetic complete medium (SDC), 30 deg PMID:30377286; null, heterozygous diploid, large-scale survey PMID:17604452
- CAALFM_C302670WA (uncharacterized protein): repressible, homozygous diploid, large-scale survey, under repressive conditions PMID:34764269
- SPA2: null, haploid, large-scale survey, synthetic complete medium (SDC), 30 deg PMID:30377286; null, heterozygous diploid, large-scale survey PMID:17604452; null, homozygous diploid, classical genetics PMID:12940995
- SIW14: null, homozygous diploid, classical genetics PMID:18708562; null, haploid, large-scale survey, synthetic complete medium (SDC), 30 deg PMID:30377286
- CAALFM_C402110WA: null, haploid, large-scale survey, synthetic complete medium (SDC), 30 deg PMID:30377286
- CDC21: repressible, homozygous diploid, large-scale survey, under repressive conditions PMID:34764269
- PGA55: null, homozygous diploid, classical genetics PMID:18765290; null, heterozygous diploid, large-scale survey PMID:17604452; null, homozygous diploid, systematic mutation set PMID:20543849; 1 more
- CAALFM_C103330CA (uncharacterized protein): repressible, homozygous diploid, large-scale survey, under repressive conditions PMID:34764269; null, haploid, large-scale survey, synthetic complete medium (SDC), 30 deg PMID:30377286
- CAALFM_CR08280WA: null, haploid, large-scale survey, synthetic complete medium (SDC), 30 deg PMID:30377286
- RIM13 (Rim13p): null, haploid, large-scale survey, synthetic complete medium (SDC), 30 deg PMID:30377286; null, heterozygous diploid, large-scale survey PMID:17604452; null, homozygous diploid, classical genetics PMID:12819929; 3 more
- CAALFM_C101210WA: null, haploid, large-scale survey, synthetic complete medium (SDC), 30 deg PMID:30377286
- CAALFM_C108520CA: null, heterozygous diploid, large-scale survey PMID:17604452
- CAALFM_CR08590WA: null, heterozygous diploid, large-scale survey PMID:17604452
- RPB8: null, heterozygous diploid, large-scale survey PMID:17604452
- MRPL10: null, heterozygous diploid, large-scale survey PMID:17604452
- ACF2: null, haploid, large-scale survey, synthetic complete medium (SDC), 30 deg PMID:30377286; null, homozygous diploid, systematic mutation set PMID:20543849; null, heterozygous diploid, large-scale survey PMID:17604452
- NOT4 (CCR4-NOT core ubiquitin-protein ligase subunit): null, homozygous diploid, classical genetics, wild-type growth rate PMID:14702416; null, heterozygous diploid, classical genetics PMID:14702416; null, haploid, large-scale survey, synthetic complete medium (SDC), 30 deg PMID:30377286; 1 more
- CAALFM_C305110WA: repressible, homozygous diploid, large-scale survey, under repressive conditions PMID:34764269; null, homozygous diploid, systematic mutation set PMID:20141603; null, haploid, large-scale survey, synthetic complete medium (SDC), 30 deg PMID:30377286
- CAALFM_C306640WA: null, haploid, large-scale survey, synthetic complete medium (SDC), 30 deg PMID:30377286
- CLC1: null, homozygous diploid, classical genetics PMID:40695824; null, heterozygous diploid, large-scale survey PMID:17604452
- TRY2: null, homozygous diploid, classical genetics, independent insertion mutant isolates tested PMID:22359502; null, haploid, large-scale survey, synthetic complete medium (SDC), 30 deg PMID:30377286; null, heterozygous diploid, large-scale survey PMID:17604452
- ORF298: null, haploid, large-scale survey, synthetic complete medium (SDC), 30 deg PMID:30377286
- VPS28: null, homozygous diploid, classical genetics PMID:15371534; null, haploid, large-scale survey, synthetic complete medium (SDC), 30 deg PMID:30377286; null, heterozygous diploid, large-scale survey PMID:17604452
- CAALFM_C112680WA: null, heterozygous diploid, large-scale survey PMID:17604452
- CAALFM_C305060WA: null, haploid, large-scale survey, synthetic complete medium (SDC), 30 deg PMID:30377286
- CAALFM_C701930CA: null, haploid, large-scale survey, synthetic complete medium (SDC), 30 deg PMID:30377286
- SEC72 (Sec63 complex subunit): null, haploid, large-scale survey, synthetic complete medium (SDC), 30 deg PMID:30377286
- ADH4: null, homozygous diploid, systematic mutation set PMID:14663094; null, haploid, large-scale survey, synthetic complete medium (SDC), 30 deg PMID:30377286
- CAALFM_C403760WA: null, haploid, large-scale survey, synthetic complete medium (SDC), 30 deg PMID:30377286
- CAALFM_C504320CA: null, haploid, large-scale survey, synthetic complete medium (SDC), 30 deg PMID:30377286; null, homozygous diploid, systematic mutation set PMID:20543849
- PGA57: repressible, homozygous diploid, large-scale survey, under repressive conditions PMID:34764269; null, haploid, large-scale survey, synthetic complete medium (SDC), 30 deg PMID:30377286; null, homozygous diploid, classical genetics PMID:18765290
- CAALFM_CR03020CA: null, haploid, large-scale survey, synthetic complete medium (SDC), 30 deg PMID:30377286; null, heterozygous diploid, large-scale survey PMID:17604452
- CAALFM_C407220CA (cohesin-loading factor complex subunit): null, heterozygous diploid, large-scale survey PMID:17604452
- CAALFM_C107090CA: null, haploid, large-scale survey, synthetic complete medium (SDC), 30 deg PMID:30377286
- CAALFM_C306800CA: null, haploid, large-scale survey, synthetic complete medium (SDC), 30 deg PMID:30377286
- CAALFM_C201450CA: null, haploid, large-scale survey, synthetic complete medium (SDC), 30 deg PMID:30377286; null, homozygous diploid, systematic mutation set PMID:20543849; null, heterozygous diploid, large-scale survey PMID:17604452
- CAALFM_C300940WA: repressible, homozygous diploid, large-scale survey, under repressive conditions PMID:34764269; null, haploid, large-scale survey, synthetic complete medium (SDC), 30 deg PMID:30377286
- TAF8: null, heterozygous diploid, large-scale survey PMID:17604452
- SNF2: null, homozygous diploid, classical genetics PMID:16647065; repressible, homozygous diploid, large-scale survey, under repressive conditions PMID:34764269
- CAALFM_C209850CA: null, heterozygous diploid, large-scale survey PMID:17604452; null, haploid, large-scale survey, synthetic complete medium (SDC), 30 deg PMID:30377286
- TFP1: null, homozygous diploid, classical genetics PMID:25220074; null, heterozygous diploid, large-scale survey PMID:17604452
- CAALFM_C307550CA: null, homozygous diploid, systematic mutation set PMID:20543849
- CAALFM_C105230WA: null, heterozygous diploid, large-scale survey PMID:17604452
- CAALFM_CR04390CA: null, haploid, large-scale survey, synthetic complete medium (SDC), 30 deg PMID:30377286; null, homozygous diploid, systematic mutation set PMID:20543849
- CAALFM_C208420WA: null, heterozygous diploid, large-scale survey PMID:17604452; null, haploid, large-scale survey, synthetic complete medium (SDC), 30 deg PMID:30377286
- PIR1: null, homozygous diploid, classical genetics PMID:40795215; null, haploid, large-scale survey, synthetic complete medium (SDC), 30 deg PMID:30377286; overexpression, heterozygous diploid, classical genetics, wild-type growth and morphology PMID:15470096; 2 more
- CAALFM_C602370CA: repressible, homozygous diploid, large-scale survey, under repressive conditions PMID:34764269
- MNN44: null, haploid, large-scale survey, synthetic complete medium (SDC), 30 deg PMID:30377286
- CAALFM_CR08170CA: repressible, homozygous diploid, large-scale survey, under repressive conditions PMID:34764269; null, haploid, large-scale survey, synthetic complete medium (SDC), 30 deg PMID:30377286; null, heterozygous diploid, large-scale survey PMID:17604452
- ZCF35: null, haploid, large-scale survey, synthetic complete medium (SDC), 30 deg PMID:30377286
- CAALFM_C500030WA: repressible, homozygous diploid, large-scale survey, under repressive conditions PMID:34764269; null, haploid, large-scale survey, synthetic complete medium (SDC), 30 deg PMID:30377286
- CAALFM_CR00110WA: null, haploid, large-scale survey, synthetic complete medium (SDC), 30 deg PMID:30377286
- DAP1: null, heterozygous diploid, large-scale survey PMID:17604452; null, haploid, large-scale survey, synthetic complete medium (SDC), 30 deg PMID:30377286
- SEC26: null, heterozygous diploid, large-scale survey PMID:17604452
- CAALFM_C301850WA: repressible, homozygous diploid, large-scale survey, under repressive conditions PMID:34764269
- SPR28: null, haploid, large-scale survey, synthetic complete medium (SDC), 30 deg PMID:30377286; repressible, homozygous diploid, large-scale survey, under repressive conditions PMID:34764269; null, homozygous diploid, classical genetics, no apparent phenotype PMID:12181342
- CAALFM_C702850WA: null, haploid, large-scale survey, synthetic complete medium (SDC), 30 deg PMID:30377286
- CAALFM_CR04920WA: null, haploid, large-scale survey, synthetic complete medium (SDC), 30 deg PMID:30377286; null, heterozygous diploid, large-scale survey PMID:17604452
- CAALFM_C303230CA: null, haploid, large-scale survey, synthetic complete medium (SDC), 30 deg PMID:30377286; null, heterozygous diploid, large-scale survey PMID:17604452
- CAALFM_C304330CA: null, haploid, large-scale survey, synthetic complete medium (SDC), 30 deg PMID:30377286
- CAALFM_C200190CA: null, heterozygous diploid, large-scale survey PMID:17604452; null, haploid, large-scale survey, synthetic complete medium (SDC), 30 deg PMID:30377286
- HRD1: null, homozygous diploid, classical genetics PMID:37645016; null, haploid, large-scale survey, synthetic complete medium (SDC), 30 deg PMID:30377286
- CAALFM_C304700WA: null, haploid, large-scale survey, synthetic complete medium (SDC), 30 deg PMID:30377286
- CDC47: null, heterozygous diploid, large-scale survey PMID:17604452
- ERV46: null, heterozygous diploid, large-scale survey PMID:17604452; null, haploid, large-scale survey, synthetic complete medium (SDC), 30 deg PMID:30377286
- CAALFM_C101460WA: null, heterozygous diploid, large-scale survey PMID:17604452; null, haploid, large-scale survey, synthetic complete medium (SDC), 30 deg PMID:30377286
- CAALFM_CR07670WA: null, haploid, large-scale survey, synthetic complete medium (SDC), 30 deg PMID:30377286; null, heterozygous diploid, large-scale survey PMID:17604452
- GUT2: null, haploid, large-scale survey, synthetic complete medium (SDC), 30 deg PMID:30377286
- AEP3: repressible, homozygous diploid, large-scale survey, under repressive conditions PMID:34764269; null, homozygous diploid, classical genetics PMID:39073444; null, haploid, large-scale survey, synthetic complete medium (SDC), 30 deg PMID:30377286
- CAALFM_C201060CA: null, haploid, large-scale survey, synthetic complete medium (SDC), 30 deg PMID:30377286
- CNT: null, homozygous diploid, systematic mutation set PMID:20543849; null, heterozygous diploid, large-scale survey PMID:17604452; null, haploid, large-scale survey, synthetic complete medium (SDC), 30 deg PMID:30377286
- CAALFM_C101610CA: null, haploid, large-scale survey, synthetic complete medium (SDC), 30 deg PMID:30377286
- CAALFM_C104710CA: null, homozygous diploid, classical genetics PMID:23572557; null, haploid, large-scale survey, synthetic complete medium (SDC), 30 deg PMID:30377286
- CHS8: null, haploid, large-scale survey, synthetic complete medium (SDC), 30 deg PMID:30377286; null, homozygous diploid, classical genetics, wild-type growth rate PMID:14516767; null, heterozygous diploid, large-scale survey PMID:17604452
- ARC35: null, heterozygous diploid, large-scale survey PMID:17604452
- CAALFM_C203500WA: null, haploid, large-scale survey, synthetic complete medium (SDC), 30 deg PMID:30377286
- PGA27: null, haploid, large-scale survey, synthetic complete medium (SDC), 30 deg PMID:30377286; repressible, homozygous diploid, large-scale survey, under repressive conditions PMID:34764269; null, homozygous diploid, classical genetics PMID:18765290
- LAP4: null, heterozygous diploid, large-scale survey PMID:17604452; null, haploid, large-scale survey, synthetic complete medium (SDC), 30 deg PMID:30377286
- STE24: null, haploid, large-scale survey, synthetic complete medium (SDC), 30 deg PMID:30377286; null, heterozygous diploid, large-scale survey PMID:17604452; repressible, homozygous diploid, large-scale survey, under repressive conditions PMID:34764269
- UBA4: null, heterozygous diploid, large-scale survey PMID:17604452; null, haploid, large-scale survey, synthetic complete medium (SDC), 30 deg PMID:30377286
- CAALFM_C604340WA: null, haploid, large-scale survey, synthetic complete medium (SDC), 30 deg PMID:30377286; null, homozygous diploid, systematic mutation set PMID:20543849
- CAN1: null, heterozygous diploid, large-scale survey PMID:17604452; null, haploid, large-scale survey, synthetic complete medium (SDC), 30 deg PMID:30377286
- CAALFM_C106920CA: null, haploid, large-scale survey, synthetic complete medium (SDC), 30 deg PMID:30377286; null, homozygous diploid, systematic mutation set PMID:20543849
- CAALFM_C303110WA: null, haploid, large-scale survey, synthetic complete medium (SDC), 30 deg PMID:30377286; null, heterozygous diploid, large-scale survey PMID:17604452
- CAALFM_C406790WA: null, heterozygous diploid, large-scale survey PMID:17604452
- CAALFM_C102470WA: null, haploid, large-scale survey, synthetic complete medium (SDC), 30 deg PMID:30377286
- BFA1: null, haploid, large-scale survey, synthetic complete medium (SDC), 30 deg PMID:30377286
- CFL11: null, homozygous diploid, systematic mutation set PMID:20543849; null, heterozygous diploid, large-scale survey PMID:17604452; null, homozygous diploid, classical genetics PMID:29194441; 1 more
- CAALFM_C304350CA: null, haploid, large-scale survey, synthetic complete medium (SDC), 30 deg PMID:30377286
- ERG11 (sterol 14-demethylase): null, homozygous diploid, classical genetics PMID:12878497; null, homozygous diploid, classical genetics PMID:15552648; null, heterozygous diploid, large-scale survey PMID:17604452
- C7_01860W_A: null, homozygous diploid, classical genetics PMID:24610660
- PHB12: null, heterozygous diploid, large-scale survey PMID:17604452
- EST3: null, haploid, large-scale survey, synthetic complete medium (SDC), 30 deg PMID:30377286; null, homozygous diploid, classical genetics PMID:17545315; null, homozygous diploid, classical genetics PMID:16714448; 1 more
- CSU57: null, haploid, large-scale survey, synthetic complete medium (SDC), 30 deg PMID:30377286; repressible, homozygous diploid, large-scale survey, under repressive conditions PMID:34764269; null, heterozygous diploid, large-scale survey PMID:17604452
- CAALFM_C109820CA: null, haploid, large-scale survey, synthetic complete medium (SDC), 30 deg PMID:30377286
- RLP24: null, heterozygous diploid, large-scale survey PMID:17604452; null, heterozygous diploid, classical genetics PMID:16607011
- GDI1: null, heterozygous diploid, large-scale survey PMID:17604452
- CAALFM_C703970CA: null, haploid, large-scale survey, synthetic complete medium (SDC), 30 deg PMID:30377286
- CAALFM_C400030CA: null, haploid, large-scale survey, synthetic complete medium (SDC), 30 deg PMID:30377286
- CAALFM_C104490WA: null, heterozygous diploid, large-scale survey PMID:17604452; null, homozygous diploid, classical genetics PMID:23075292
- CAALFM_C703380WA: null, haploid, large-scale survey, synthetic complete medium (SDC), 30 deg PMID:30377286
- CAALFM_C104620WA: null, haploid, large-scale survey, synthetic complete medium (SDC), 30 deg PMID:30377286
- CAALFM_C505130CA: null, heterozygous diploid, large-scale survey PMID:17604452
- LIP5: null, haploid, large-scale survey, synthetic complete medium (SDC), 30 deg PMID:30377286; null, heterozygous diploid, classical genetics, heterozygous deletion PMID:12773383
- NMA111: null, haploid, large-scale survey, synthetic complete medium (SDC), 30 deg PMID:30377286
- CAALFM_C703150WA: null, homozygous diploid, systematic mutation set PMID:20543849; null, haploid, large-scale survey, synthetic complete medium (SDC), 30 deg PMID:30377286
- CAALFM_C504350CA: null, heterozygous diploid, large-scale survey PMID:17604452; null, haploid, large-scale survey, synthetic complete medium (SDC), 30 deg PMID:30377286
- CAALFM_C400750CA: null, haploid, large-scale survey, synthetic complete medium (SDC), 30 deg PMID:30377286
- FMP45: null, homozygous diploid, classical genetics PMID:21115741; null, haploid, large-scale survey, synthetic complete medium (SDC), 30 deg PMID:30377286; null, heterozygous diploid, large-scale survey PMID:17604452
- FCR3: null, homozygous diploid, systematic mutation set PMID:15964282; null, haploid, large-scale survey, synthetic complete medium (SDC), 30 deg PMID:30377286; null, homozygous diploid, classical genetics, insertion mutant, independent SN152 deletion mutant strain also tested PMID:22359502; 1 more
- CAALFM_C501070CA: null, homozygous diploid, classical genetics PMID:21414038; null, haploid, large-scale survey, synthetic complete medium (SDC), 30 deg PMID:30377286
- CAALFM_C504010CA: null, haploid, large-scale survey, synthetic complete medium (SDC), 30 deg PMID:30377286
- PLB3: null, heterozygous diploid, large-scale survey PMID:17604452; null, haploid, large-scale survey, synthetic complete medium (SDC), 30 deg PMID:30377286; repressible, homozygous diploid, large-scale survey, under repressive conditions PMID:34764269
- CAALFM_C103180WA: null, heterozygous diploid, large-scale survey PMID:17604452
- SRO77: null, haploid, large-scale survey, synthetic complete medium (SDC), 30 deg PMID:30377286
- TAC1 (Tac1p): activation, heterozygous diploid, classical genetics PMID:16452151; unspecified, homozygous diploid, classical genetics, strain with laboratory-evolved fluconazole resistance is found to have acquired ERG3-D19E and TAC1-L PMID:19089303; null, homozygous diploid, classical genetics PMID:16452151; 6 more
- STE18: null, haploid, large-scale survey, synthetic complete medium (SDC), 30 deg PMID:30377286; null, homozygous diploid, classical genetics PMID:24489040
- CAALFM_C106800WA: null, heterozygous diploid, large-scale survey PMID:17604452; null, haploid, large-scale survey, synthetic complete medium (SDC), 30 deg PMID:30377286
- CAALFM_C305300CA: null, haploid, large-scale survey, synthetic complete medium (SDC), 30 deg PMID:30377286
- DAL52: null, haploid, large-scale survey, synthetic complete medium (SDC), 30 deg PMID:30377286; null, homozygous diploid, systematic mutation set PMID:14663094
- SME1: null, heterozygous diploid, large-scale survey PMID:17604452
- CAALFM_CR07350WA (uncharacterized protein): repressible, homozygous diploid, large-scale survey, under repressive conditions PMID:34764269
- PBN1: null, heterozygous diploid, large-scale survey PMID:17604452
- EDC3: null, homozygous diploid, classical genetics PMID:40096135; null, homozygous diploid, systematic mutation set PMID:14663094; null, haploid, large-scale survey, synthetic complete medium (SDC), 30 deg PMID:30377286; 2 more
- FET99: null, haploid, large-scale survey, synthetic complete medium (SDC), 30 deg PMID:30377286; null, homozygous diploid, systematic mutation set PMID:20543849
- SOH1: null, homozygous diploid, classical genetics PMID:22496666
- HSX11: null, homozygous diploid, systematic mutation set PMID:20543849; null, heterozygous diploid, large-scale survey PMID:17604452; null, homozygous diploid, classical genetics, no obvious growth or filamentation defects PMID:11443131; 2 more
- CAALFM_C300310CA: repressible, homozygous diploid, large-scale survey, under repressive conditions PMID:34764269
- CAALFM_CR06980WA: null, heterozygous diploid, large-scale survey PMID:17604452
- CAALFM_C203110WA: null, haploid, large-scale survey, synthetic complete medium (SDC), 30 deg PMID:30377286
- CAALFM_CR08290WA: null, haploid, large-scale survey, synthetic complete medium (SDC), 30 deg PMID:30377286
- PHO113: null, haploid, large-scale survey, synthetic complete medium (SDC), 30 deg PMID:30377286
- CAALFM_C503170CA: null, haploid, large-scale survey, synthetic complete medium (SDC), 30 deg PMID:30377286
- TRP4: null, heterozygous diploid, large-scale survey PMID:17604452; null, haploid, large-scale survey, synthetic complete medium (SDC), 30 deg PMID:30377286
- SNZ1: null, haploid, large-scale survey, synthetic complete medium (SDC), 30 deg PMID:30377286; null, heterozygous diploid, large-scale survey PMID:17604452
- CAALFM_C701150WA: null, haploid, large-scale survey, synthetic complete medium (SDC), 30 deg PMID:30377286; null, heterozygous diploid, large-scale survey PMID:17604452
- VMA7: null, homozygous diploid, classical genetics PMID:15870472
- PCL1: null, haploid, large-scale survey, synthetic complete medium (SDC), 30 deg PMID:30377286; repressible, homozygous diploid, large-scale survey, under repressive conditions PMID:34764269; null, homozygous diploid, classical genetics PMID:22365851
- WRS1: null, heterozygous diploid, large-scale survey PMID:17604452
- CAALFM_CR05540CA: null, haploid, large-scale survey, synthetic complete medium (SDC), 30 deg PMID:30377286; null, homozygous diploid, systematic mutation set PMID:20543849; null, homozygous diploid, classical genetics PMID:22438810; 1 more
- CAALFM_C404010WA: null, haploid, large-scale survey, synthetic complete medium (SDC), 30 deg PMID:30377286
- CAALFM_C110440WA: null, haploid, large-scale survey, synthetic complete medium (SDC), 30 deg PMID:30377286
- CAALFM_CR04410WA: null, haploid, large-scale survey, synthetic complete medium (SDC), 30 deg PMID:30377286; null, homozygous diploid, systematic mutation set PMID:14663094
- CAALFM_CR09460CA: null, haploid, large-scale survey, synthetic complete medium (SDC), 30 deg PMID:30377286
- ERD1: null, haploid, large-scale survey, synthetic complete medium (SDC), 30 deg PMID:30377286
- FMO2: null, heterozygous diploid, large-scale survey PMID:17604452; null, homozygous diploid, systematic mutation set PMID:20543849
- TIP20: null, heterozygous diploid, large-scale survey PMID:17604452
- TRM9: null, haploid, large-scale survey, synthetic complete medium (SDC), 30 deg PMID:30377286
- CAALFM_C303150WA: null, haploid, large-scale survey, synthetic complete medium (SDC), 30 deg PMID:30377286; null, heterozygous diploid, large-scale survey PMID:17604452
- CAALFM_C112630CA: null, haploid, large-scale survey, synthetic complete medium (SDC), 30 deg PMID:30377286
- CAALFM_C102690CA (uncharacterized protein): null, haploid, large-scale survey, synthetic complete medium (SDC), 30 deg PMID:30377286
- CAALFM_C602900CA: null, heterozygous diploid, large-scale survey PMID:17604452; null, haploid, large-scale survey, synthetic complete medium (SDC), 30 deg PMID:30377286
- CAALFM_C202550CA: null, heterozygous diploid, large-scale survey PMID:17604452; null, haploid, large-scale survey, synthetic complete medium (SDC), 30 deg PMID:30377286
- CAALFM_C103750WA: null, haploid, large-scale survey, synthetic complete medium (SDC), 30 deg PMID:30377286; repressible, homozygous diploid, large-scale survey, under repressive conditions PMID:34764269
- CAALFM_C601750CA (putative pyridoxal kinase): null, haploid, large-scale survey, synthetic complete medium (SDC), 30 deg PMID:30377286; null, heterozygous diploid, large-scale survey PMID:17604452
- CAALFM_C504460CA: null, haploid, large-scale survey, synthetic complete medium (SDC), 30 deg PMID:30377286
- CAALFM_CR00570WA: null, heterozygous diploid, large-scale survey PMID:17604452
- CAALFM_C306810WA: null, heterozygous diploid, large-scale survey PMID:17604452
- CAALFM_C200770WA: null, heterozygous diploid, large-scale survey PMID:17604452; null, haploid, large-scale survey, synthetic complete medium (SDC), 30 deg PMID:30377286
- AHP2: null, haploid, large-scale survey, synthetic complete medium (SDC), 30 deg PMID:30377286
- CAALFM_C501470CA: null, heterozygous diploid, large-scale survey PMID:17604452; null, haploid, large-scale survey, synthetic complete medium (SDC), 30 deg PMID:30377286
- DYS1: null, heterozygous diploid, large-scale survey PMID:17604452
- CAALFM_C111720WA (uncharacterized protein): null, haploid, large-scale survey, synthetic complete medium (SDC), 30 deg PMID:30377286
- RTG3: null, homozygous diploid, systematic mutation set PMID:20543849; null, homozygous diploid, systematic mutation set PMID:15964282; null, homozygous diploid, classical genetics PMID:23526879; 1 more
- CAALFM_C112540WA: null, haploid, large-scale survey, synthetic complete medium (SDC), 30 deg PMID:30377286
- AOX1: null, homozygous diploid, systematic mutation set PMID:20543849; null, haploid, large-scale survey, synthetic complete medium (SDC), 30 deg PMID:30377286; null, homozygous diploid, classical genetics PMID:11368790; 2 more
- CAALFM_C206120CA: null, heterozygous diploid, large-scale survey PMID:17604452
- RBD1: null, homozygous diploid, classical genetics PMID:15701792; null, heterozygous diploid, classical genetics PMID:15701792; null, homozygous diploid, systematic mutation set PMID:20543849; 2 more
- CAALFM_C604050WA: null, homozygous diploid, systematic mutation set PMID:20543849; null, haploid, large-scale survey, synthetic complete medium (SDC), 30 deg PMID:30377286
- CAALFM_CR01820WA: null, heterozygous diploid, large-scale survey PMID:17604452; null, haploid, large-scale survey, synthetic complete medium (SDC), 30 deg PMID:30377286
- ATP1 (F1F0 ATP synthase subunit alpha): repressible, homozygous diploid, large-scale survey, under repressive conditions PMID:34764269; null, homozygous diploid, classical genetics PMID:36914568
- CAALFM_C402430WA: null, heterozygous diploid, large-scale survey PMID:17604452
- CAALFM_CR03870WA: null, haploid, large-scale survey, synthetic complete medium (SDC), 30 deg PMID:30377286
- HAT1: null, heterozygous diploid, large-scale survey PMID:17604452; repressible, homozygous diploid, large-scale survey, under repressive conditions PMID:34764269; null, homozygous diploid, classical genetics PMID:23075292
- GLK4: null, homozygous diploid, classical genetics PMID:30858840; null, homozygous diploid, classical genetics PMID:32612591
- CAALFM_C405380CA: null, haploid, large-scale survey, synthetic complete medium (SDC), 30 deg PMID:30377286
- CAALFM_C206920CA: null, haploid, large-scale survey, synthetic complete medium (SDC), 30 deg PMID:30377286; null, heterozygous diploid, large-scale survey PMID:17604452
- CAALFM_C207680WA: null, heterozygous diploid, large-scale survey PMID:17604452
- CAALFM_C306290WA: null, heterozygous diploid, large-scale survey PMID:17604452; null, haploid, large-scale survey, synthetic complete medium (SDC), 30 deg PMID:30377286
- ADE5,7: null, haploid, large-scale survey, synthetic complete medium (SDC), 30 deg PMID:30377286; null, homozygous diploid, classical genetics PMID:17600079
